# male genitalia morphogenesis (GO:0048808)

Organism: Drosophila melanogaster
Source: FlyEnrichr library GO Biological Process GeneRIF
Set type: genes linked to the term through PubMed papers that mention both

Genes (12):
chinmo Ddx1 dsx knon lz MED22 Mip piwi Rbf sbr topi tra
